Organism: Homo sapiens
Source: Enrichr library DisGeNET
Set type: genes associated with a disease
Resource: https://www.disgenet.org

Genes (175):
ABCD3, ACAD9, ACADM, AFP, AGPAT2, AKR1D1, AKT1, ALG1, ALG6, ALG8, ALG9, AMACR, ARHGEF5, ATP7B, ATP8B1, BSCL2, CASP8, CAV1, CCL4, CCL4L1, CCL4L2, CD163, CEL, CHST3, CHUK,
CISH, COL11A2, COQ2, CPT1A, CPT2, CXCR4, CYP7B1, DGUOK, DLAT, DNAH8, EPM2A, F2, F3, FAH, FECH, FH, FLT1, FOS, FOXRED1, GALT, GBA1, GBE1, GFM1, GLUL, GPBAR1,
GPT, GSTK1, GSTP1, GSTT1, HAVCR1, HLA-DRB1, HLA-DRB4, HPGDS, HSD3B7, HSPA1L, IFT122, IFT172, IGF1, IGFBP1, IL12A, IL12RB1, IL17A, IL18, IL1B, IL1RN, IL21R, IRF5, ITGA4, JAG1, KRT8,
LECT2, LGALS3, LIPA, MET, MIR122, MIR324, MMEL1, MOGS, MPI, MPV17, MSC, NBAS, NDUFA1, NDUFA11, NDUFAF1, NDUFAF2, NDUFAF3, NDUFAF4, NDUFAF5, NDUFB3, NDUFB9, NDUFS1, NDUFS2, NDUFS3, NDUFS4,
NDUFS6, NDUFV1, NDUFV2, NHLRC1, NR1H4, NR3C1, NUBPL, NUP210, ORM1, OTC, PAFAH1B1, PARP1, PARP9, PCK1, PCK2, PEX1, PEX10, PEX11B, PEX12, PEX13, PEX14, PEX16, PEX19, PEX2, PEX26,
PEX3, PEX5, PEX6, PIK3CA, PIK3CB, PIK3CD, PIK3CG, PLA2G4A, PLAU, PNPLA3, POLG, POU2AF1, PPARG, PPP1R2C, PTK2B, PTPN1, RBM45, REG3A, RORA, SC5D, SCO1, SCYL1, SERPINA1, SERPINE1, SF3B1,
SKIC3, SLC27A5, SLCO6A1, SOCS1, SPIB, SQSTM1, TALDO1, TET2, TFAM, THPO, TIMELESS, TIMMDC1, TJP2, TK2, TLR4, TMEM126B, TNF, TNFAIP8, TNFSF15, TNPO3, TP53, TRMU, UQCRC2, VEGFA, YWHAE

Gene list: Liver Failure
